# m-aaa complex

Organism: Homo sapiens
Source: Harmonizome dataset COMPARTMENTS Text-mining Protein Localization Evidence Scores
Set type: cellular component
Association: protein-cellular component associations from automated text-mining of biomedical literature
Measurement: association by text-mining

Protease complex of the mitochondrial inner membrane that is involved in mitochondrial protein turnover and in processing of proteins imported into mitochondria. (Gene Ontology, GO_0005745)

Genes (31):
AFG3L2, SPG7, PARL, OMA1, NDUFAF3, NDUFAF4, NDUFAF6, NDUFAF5, YME1L1, NDUFAF2, STOML2, RHBDL1, NDUFA9, COX10, NDUFS2, OPA1, IMMT, NDUFS3, ABCB6, CD74, STOM, SELENOS, LAP3, TIMM23, HTRA2,
ATP5PO, PHB1, TNS1, THBD, PDYN, HSPA4
